# phosphatidylethanolamine biosynthesis II

Organism: Homo sapiens
Source: Biocyc, Enrichment Map gene sets

Genes (6):
PCYT2, SELENOI, ETNK2, ETNK1, CHKB, CEPT1

Identifier: PWY4FS-6
